ubiquitin-protein transferase activity (GO:0004842) (part 1 of 2)
Homo sapiens, miEAA, GO Annotations indirect mature

microRNAs (1881):
hsa-miR-6889-3p, hsa-miR-675-5p, hsa-miR-921, hsa-miR-513b-5p, hsa-miR-4637, hsa-miR-7111-5p, hsa-miR-4517, hsa-miR-6730-5p, hsa-miR-138-1-3p, hsa-miR-3194-5p, hsa-miR-493-5p, hsa-miR-452-5p, hsa-miR-490-3p, hsa-miR-3182, hsa-let-7i-5p, hsa-miR-605-3p, hsa-miR-5187-3p, hsa-miR-559, hsa-miR-8054, hsa-miR-664b-3p, hsa-miR-1271-5p, hsa-miR-23a-3p, hsa-miR-6729-3p, hsa-miR-6873-5p, hsa-miR-6890-3p,
hsa-miR-6810-3p, hsa-miR-34c-5p, hsa-miR-6748-5p, hsa-miR-518e-5p, hsa-miR-6837-5p, hsa-miR-6751-3p, hsa-miR-3679-3p, hsa-miR-19b-1-5p, hsa-miR-4771, hsa-miR-8089, hsa-miR-3136-5p, hsa-miR-6500-3p, hsa-miR-3064-5p, hsa-miR-548a-5p, hsa-miR-3160-3p, hsa-miR-548e-5p, hsa-miR-548bb-5p, hsa-miR-3927-3p, hsa-miR-4774-3p, hsa-miR-23b-3p, hsa-miR-6883-5p, hsa-miR-3132, hsa-miR-8083, hsa-miR-6731-5p, hsa-miR-23c,
hsa-miR-3667-5p, hsa-miR-3180-5p, hsa-miR-6770-5p, hsa-miR-519d-3p, hsa-miR-6768-5p, hsa-miR-876-3p, hsa-miR-4657, hsa-miR-6864-5p, hsa-miR-1226-3p, hsa-miR-152-3p, hsa-miR-6878-5p, hsa-miR-34b-3p, hsa-miR-4439, hsa-miR-508-5p, hsa-miR-7108-3p, hsa-miR-578, hsa-miR-9-5p, hsa-miR-330-3p, hsa-miR-4769-5p, hsa-miR-374b-3p, hsa-miR-2115-5p, hsa-miR-363-3p, hsa-miR-6736-3p, hsa-miR-4525, hsa-miR-4483,
hsa-miR-6894-5p, hsa-miR-365b-5p, hsa-miR-6808-3p, hsa-miR-6733-3p, hsa-miR-5581-3p, hsa-miR-6837-3p, hsa-miR-563, hsa-miR-548ae-3p, hsa-miR-497-5p, hsa-miR-3650, hsa-miR-125a-5p, hsa-miR-518d-5p, hsa-miR-3924, hsa-miR-376b-3p, hsa-miR-188-5p, hsa-miR-4257, hsa-miR-19b-3p, hsa-miR-6807-5p, hsa-miR-4736, hsa-miR-544a, hsa-miR-371a-5p, hsa-miR-4537, hsa-miR-548i, hsa-miR-591, hsa-miR-4789-3p,
hsa-miR-490-5p, hsa-miR-552-3p, hsa-miR-6846-3p, hsa-miR-4317, hsa-miR-5699-3p, hsa-miR-4290, hsa-miR-6795-3p, hsa-miR-203a-3p, hsa-miR-3940-3p, hsa-miR-1322, hsa-miR-3190-3p, hsa-miR-6771-5p, hsa-miR-4789-5p, hsa-miR-5689, hsa-miR-450b-5p, hsa-miR-6809-3p, hsa-miR-3187-3p, hsa-miR-99a-5p, hsa-miR-6832-3p, hsa-miR-9-3p, hsa-miR-1257, hsa-miR-4451, hsa-miR-613, hsa-miR-3664-3p, hsa-miR-377-3p,
hsa-miR-766-5p, hsa-miR-4747-3p, hsa-miR-6800-5p, hsa-miR-548b-3p, hsa-miR-548g-5p, hsa-miR-4330, hsa-miR-4258, hsa-miR-124-5p, hsa-miR-8078, hsa-miR-4418, hsa-miR-1909-5p, hsa-miR-18a-3p, hsa-miR-378g, hsa-miR-770-5p, hsa-miR-1267, hsa-miR-520g-3p, hsa-miR-99b-5p, hsa-miR-520c-3p, hsa-miR-375-3p, hsa-miR-1197, hsa-miR-509-5p, hsa-miR-3972, hsa-miR-494-5p, hsa-miR-7110-3p, hsa-miR-520h,
hsa-miR-557, hsa-miR-550b-2-5p, hsa-miR-762, hsa-miR-323b-5p, hsa-miR-297, hsa-let-7b-3p, hsa-miR-6796-3p, hsa-miR-199b-5p, hsa-miR-2115-3p, hsa-miR-6509-3p, hsa-miR-6842-3p, hsa-miR-3166, hsa-miR-296-5p, hsa-miR-223-3p, hsa-miR-138-5p, hsa-miR-30c-1-3p, hsa-miR-4665-5p, hsa-miR-1914-3p, hsa-miR-7109-3p, hsa-miR-2278, hsa-miR-1276, hsa-miR-1261, hsa-miR-6826-5p, hsa-miR-6499-5p, hsa-miR-519c-5p,
hsa-miR-4689, hsa-miR-765, hsa-miR-6790-3p, hsa-miR-376c-3p, hsa-miR-92a-1-5p, hsa-miR-26b-5p, hsa-let-7f-2-3p, hsa-miR-616-3p, hsa-miR-5680, hsa-miR-3915, hsa-miR-5787, hsa-miR-1205, hsa-miR-4728-5p, hsa-miR-4653-3p, hsa-miR-935, hsa-miR-31-3p, hsa-miR-6080, hsa-miR-6764-5p, hsa-miR-520a-5p, hsa-miR-4296, hsa-miR-518f-3p, hsa-miR-125b-5p, hsa-miR-9500, hsa-miR-208a-5p, hsa-miR-5693,
hsa-miR-7157-3p, hsa-miR-758-5p, hsa-miR-6814-5p, hsa-miR-6792-5p, hsa-miR-15a-5p, hsa-miR-4645-3p, hsa-miR-3942-3p, hsa-miR-6076, hsa-miR-3149, hsa-miR-3177-5p, hsa-miR-4289, hsa-miR-6891-5p, hsa-miR-551b-5p, hsa-miR-431-5p, hsa-miR-4654, hsa-miR-1260a, hsa-miR-6851-3p, hsa-miR-4681, hsa-miR-4659b-3p, hsa-miR-7112-5p, hsa-miR-4437, hsa-miR-3170, hsa-miR-1224-5p, hsa-miR-302c-3p, hsa-miR-548ah-5p,
hsa-let-7c-3p, hsa-miR-374b-5p, hsa-miR-4709-5p, hsa-miR-4307, hsa-miR-606, hsa-miR-548f-5p, hsa-miR-1251-3p, hsa-miR-323a-5p, hsa-miR-3686, hsa-miR-6738-5p, hsa-miR-454-3p, hsa-miR-7976, hsa-miR-3529-5p, hsa-miR-1273h-5p, hsa-miR-181c-5p, hsa-miR-4692, hsa-miR-520g-5p, hsa-miR-379-3p, hsa-miR-596, hsa-miR-497-3p, hsa-miR-185-5p, hsa-miR-4742-5p, hsa-miR-6499-3p, hsa-miR-6776-3p, hsa-miR-380-5p,
hsa-miR-4472, hsa-miR-548d-5p, hsa-miR-4325, hsa-miR-4722-5p, hsa-miR-4756-5p, hsa-miR-4674, hsa-miR-4318, hsa-miR-5688, hsa-miR-520c-5p, hsa-miR-208b-5p, hsa-miR-4524b-3p, hsa-miR-642b-3p, hsa-miR-574-5p, hsa-let-7a-5p, hsa-miR-6893-5p, hsa-miR-499b-5p, hsa-miR-6802-5p, hsa-miR-4743-3p, hsa-miR-4510, hsa-miR-140-5p, hsa-miR-4435, hsa-miR-4266, hsa-miR-4287, hsa-miR-6873-3p, hsa-miR-3977,
hsa-miR-433-3p, hsa-miR-4723-5p, hsa-miR-6874-3p, hsa-miR-4278, hsa-miR-6882-5p, hsa-miR-3174, hsa-miR-6779-5p, hsa-miR-4696, hsa-miR-676-5p, hsa-miR-3202, hsa-miR-4770, hsa-miR-6835-3p, hsa-miR-33b-3p, hsa-miR-654-5p, hsa-miR-3689a-5p, hsa-miR-1270, hsa-miR-92a-2-5p, hsa-miR-92b-3p, hsa-miR-564, hsa-miR-1264, hsa-miR-3175, hsa-miR-548x-5p, hsa-miR-4782-3p, hsa-miR-4668-5p, hsa-miR-7851-3p,
hsa-miR-659-3p, hsa-miR-548c-5p, hsa-miR-483-5p, hsa-miR-4501, hsa-miR-6867-5p, hsa-miR-1295b-3p, hsa-miR-509-3-5p, hsa-miR-10b-5p, hsa-miR-3664-5p, hsa-miR-4712-3p, hsa-miR-548j-3p, hsa-miR-6735-3p, hsa-miR-4650-5p, hsa-miR-212-5p, hsa-miR-6803-5p, hsa-miR-660-5p, hsa-miR-4643, hsa-miR-330-5p, hsa-miR-381-3p, hsa-miR-6781-3p, hsa-miR-3672, hsa-miR-4423-5p, hsa-miR-939-5p, hsa-miR-4790-3p, hsa-miR-4786-5p,
hsa-miR-2116-3p, hsa-miR-6827-5p, hsa-miR-548bb-3p, hsa-miR-340-3p, hsa-miR-29a-3p, hsa-miR-501-5p, hsa-miR-608, hsa-miR-223-5p, hsa-miR-198, hsa-miR-940, hsa-miR-4436a, hsa-miR-920, hsa-miR-29b-2-5p, hsa-miR-383-5p, hsa-miR-3681-3p, hsa-miR-3180-3p, hsa-miR-548ay-5p, hsa-miR-3115, hsa-miR-3913-5p, hsa-miR-190b-5p, hsa-miR-1321, hsa-miR-3195, hsa-miR-135a-5p, hsa-miR-6780a-5p, hsa-miR-5011-5p,
hsa-miR-1260b, hsa-miR-6508-5p, hsa-miR-7-5p, hsa-miR-548g-3p, hsa-miR-7114-5p, hsa-miR-671-5p, hsa-miR-1304-5p, hsa-miR-130b-5p, hsa-miR-3670, hsa-miR-455-5p, hsa-miR-548av-3p, hsa-miR-519d-5p, hsa-miR-3613-3p, hsa-miR-193b-3p, hsa-miR-4473, hsa-miR-548ap-5p, hsa-miR-196b-5p, hsa-miR-410-3p, hsa-miR-548n, hsa-miR-4731-5p, hsa-miR-524-5p, hsa-miR-1266-3p, hsa-miR-6815-5p, hsa-miR-2467-3p, hsa-miR-6840-3p,
hsa-miR-6820-3p, hsa-miR-4269, hsa-miR-4322, hsa-miR-6078, hsa-miR-6885-5p, hsa-miR-6777-5p, hsa-miR-1281, hsa-miR-27b-5p, hsa-miR-4506, hsa-miR-4291, hsa-miR-561-3p, hsa-miR-424-5p, hsa-miR-1238-5p, hsa-miR-5694, hsa-miR-25-5p, hsa-miR-6816-5p, hsa-miR-153-3p, hsa-miR-6793-3p, hsa-miR-144-3p, hsa-miR-4478, hsa-miR-4795-3p, hsa-miR-1298-3p, hsa-miR-5703, hsa-miR-4519, hsa-miR-587,
hsa-miR-33a-5p, hsa-let-7c-5p, hsa-miR-361-3p, hsa-miR-6504-5p, hsa-miR-539-5p, hsa-miR-17-5p, hsa-miR-4313, hsa-miR-423-5p, hsa-miR-654-3p, hsa-miR-6763-5p, hsa-miR-192-5p, hsa-miR-3133, hsa-miR-4680-3p, hsa-miR-6500-5p, hsa-miR-4772-5p, hsa-miR-133a-3p, hsa-miR-1825, hsa-miR-8060, hsa-miR-6721-5p, hsa-miR-499a-5p, hsa-miR-183-3p, hsa-let-7a-3p, hsa-miR-6515-3p, hsa-miR-2355-5p, hsa-miR-3616-5p,
hsa-miR-619-3p, hsa-miR-3140-3p, hsa-miR-2467-5p, hsa-miR-4666a-3p, hsa-miR-1265, hsa-miR-548p, hsa-miR-5692c, hsa-miR-4693-3p, hsa-miR-6806-3p, hsa-miR-4446-5p, hsa-miR-7151-3p, hsa-miR-664a-3p, hsa-miR-5584-3p, hsa-miR-128-1-5p, hsa-miR-142-5p, hsa-miR-500b-3p, hsa-miR-4764-5p, hsa-miR-6754-5p, hsa-miR-507, hsa-miR-6849-5p, hsa-miR-4644, hsa-miR-6778-5p, hsa-miR-6502-3p, hsa-miR-6740-5p, hsa-miR-5697,
hsa-miR-5192, hsa-miR-513c-3p, hsa-miR-6860, hsa-miR-6777-3p, hsa-miR-5007-3p, hsa-miR-665, hsa-miR-6738-3p, hsa-miR-6858-5p, hsa-miR-4729, hsa-miR-20a-5p, hsa-miR-708-3p, hsa-miR-4662a-3p, hsa-miR-93-5p, hsa-miR-1295b-5p, hsa-miR-6818-3p, hsa-miR-4265, hsa-miR-3137, hsa-miR-519e-5p, hsa-miR-211-3p, hsa-miR-520f-5p, hsa-miR-769-5p, hsa-miR-3667-3p, hsa-miR-4311, hsa-miR-4260, hsa-miR-30d-3p,
hsa-miR-3689d, hsa-miR-1225-5p, hsa-miR-6134, hsa-miR-337-5p, hsa-miR-345-3p, hsa-miR-6127, hsa-miR-767-3p, hsa-miR-548z, hsa-miR-4505, hsa-miR-331-5p, hsa-miR-3658, hsa-miR-3659, hsa-miR-548az-3p, hsa-miR-4310, hsa-miR-3668, hsa-miR-7107-5p, hsa-miR-7156-3p, hsa-miR-4421, hsa-miR-7855-5p, hsa-miR-548au-3p, hsa-miR-549a-3p, hsa-miR-3135a, hsa-miR-4738-3p, hsa-miR-4540, hsa-miR-3941,
hsa-miR-1266-5p, hsa-miR-5590-3p, hsa-miR-7854-3p, hsa-miR-506-3p, hsa-miR-7158-5p, hsa-miR-5197-3p, hsa-miR-6128, hsa-miR-503-3p, hsa-miR-139-3p, hsa-miR-504-3p, hsa-miR-6732-5p, hsa-miR-4666b, hsa-miR-891b, hsa-miR-340-5p, hsa-miR-6869-5p, hsa-miR-7843-3p, hsa-miR-1200, hsa-miR-6747-5p, hsa-miR-5692a, hsa-miR-4713-5p, hsa-miR-4434, hsa-miR-548aj-3p, hsa-miR-6790-5p, hsa-miR-6819-3p, hsa-miR-892c-3p,
hsa-miR-105-5p, hsa-miR-1258, hsa-miR-432-5p, hsa-miR-4276, hsa-miR-4277, hsa-miR-548ap-3p, hsa-miR-4755-3p, hsa-miR-380-3p, hsa-miR-3614-5p, hsa-miR-187-5p, hsa-miR-4758-5p, hsa-miR-146a-5p, hsa-miR-4514, hsa-miR-577, hsa-miR-6871-3p, hsa-miR-548aj-5p, hsa-miR-508-3p, hsa-miR-6794-3p, hsa-miR-6083, hsa-miR-4711-3p, hsa-miR-744-5p, hsa-miR-675-3p, hsa-miR-3928-5p, hsa-miR-7106-5p, hsa-miR-425-5p,
hsa-miR-2276-5p, hsa-miR-5189-5p, hsa-miR-933, hsa-miR-3611, hsa-miR-4255, hsa-miR-6787-3p, hsa-miR-889-5p, hsa-miR-519c-3p, hsa-miR-3692-3p, hsa-miR-502-5p, hsa-miR-181d-3p, hsa-miR-324-3p, hsa-miR-548d-3p, hsa-miR-8067, hsa-miR-3617-5p, hsa-miR-1250-3p, hsa-miR-4748, hsa-miR-6788-5p, hsa-miR-4720-3p, hsa-miR-484, hsa-miR-328-5p, hsa-miR-148a-5p, hsa-miR-4450, hsa-miR-6129, hsa-miR-4464,
hsa-miR-6865-3p, hsa-miR-3681-5p, hsa-miR-661, hsa-miR-4452, hsa-miR-29b-1-5p, hsa-miR-1343-5p, hsa-miR-320b, hsa-miR-527, hsa-miR-6514-5p, hsa-miR-4750-5p, hsa-miR-6769b-5p, hsa-miR-548at-5p, hsa-miR-342-5p, hsa-miR-92a-3p, hsa-miR-4422, hsa-miR-142-3p, hsa-miR-6893-3p, hsa-miR-488-3p, hsa-miR-1288-5p, hsa-miR-4282, hsa-miR-7853-5p, hsa-miR-4498, hsa-miR-15b-5p, hsa-miR-1299, hsa-miR-1182,
hsa-miR-3169, hsa-miR-6797-5p, hsa-miR-2392, hsa-miR-5698, hsa-miR-521, hsa-miR-548am-5p, hsa-miR-98-3p, hsa-miR-208a-3p, hsa-miR-5581-5p, hsa-miR-143-3p, hsa-miR-6892-5p, hsa-miR-548aq-3p, hsa-miR-499b-3p, hsa-miR-548o-3p, hsa-miR-615-3p, hsa-miR-1249-5p, hsa-miR-6742-3p, hsa-miR-495-3p, hsa-miR-5006-5p, hsa-miR-98-5p, hsa-miR-29a-5p, hsa-miR-32-5p, hsa-miR-4522, hsa-miR-656-3p, hsa-miR-2113,
hsa-miR-6077, hsa-miR-4457, hsa-miR-374a-5p, hsa-miR-4783-5p, hsa-miR-122-5p, hsa-miR-3135b, hsa-miR-637, hsa-miR-3689c, hsa-miR-6884-5p, hsa-miR-1289, hsa-miR-106a-5p, hsa-miR-583, hsa-miR-522-3p, hsa-miR-4454, hsa-miR-6876-3p, hsa-miR-6795-5p, hsa-miR-3190-5p, hsa-miR-5580-3p, hsa-miR-6765-5p, hsa-miR-3529-3p, hsa-miR-421, hsa-miR-1184, hsa-miR-6752-3p, hsa-miR-211-5p, hsa-miR-625-5p,
hsa-miR-5010-5p, hsa-miR-4270, hsa-miR-6857-3p, hsa-miR-4666a-5p, hsa-miR-548e-3p, hsa-miR-144-5p, hsa-miR-875-3p, hsa-miR-8076, hsa-miR-518c-3p, hsa-miR-374a-3p, hsa-miR-34b-5p, hsa-miR-5093, hsa-miR-1229-3p, hsa-miR-7108-5p, hsa-miR-3680-3p, hsa-miR-6766-3p, hsa-miR-4722-3p, hsa-miR-642a-5p, hsa-miR-1238-3p, hsa-miR-509-3p, hsa-miR-191-3p, hsa-miR-6887-3p, hsa-miR-134-3p, hsa-miR-1910-3p, hsa-miR-4319,
hsa-miR-7844-5p, hsa-miR-3944-5p, hsa-miR-346, hsa-miR-664a-5p, hsa-miR-6843-3p, hsa-miR-2054, hsa-miR-7161-5p, hsa-miR-149-3p, hsa-miR-4677-3p, hsa-miR-3621, hsa-miR-22-3p, hsa-miR-6793-5p, hsa-miR-620, hsa-miR-219a-5p, hsa-miR-4503, hsa-miR-3618, hsa-miR-374c-3p, hsa-miR-6502-5p, hsa-miR-4677-5p, hsa-miR-1468-3p, hsa-miR-512-5p, hsa-miR-1273c, hsa-miR-4723-3p, hsa-miR-1297, hsa-miR-4455,
hsa-miR-8055, hsa-miR-548o-5p, hsa-miR-15b-3p, hsa-miR-612, hsa-miR-942-5p, hsa-miR-6739-5p, hsa-miR-6825-5p, hsa-miR-3152-3p, hsa-miR-214-3p, hsa-miR-548b-5p, hsa-miR-1305, hsa-miR-3663-3p, hsa-miR-4509, hsa-miR-6895-5p, hsa-miR-585-3p, hsa-miR-4470, hsa-miR-466, hsa-miR-7856-5p, hsa-miR-6165, hsa-miR-455-3p, hsa-miR-616-5p, hsa-miR-376a-3p, hsa-miR-30d-5p, hsa-miR-2682-5p, hsa-miR-6773-5p,
hsa-miR-4262, hsa-miR-200a-3p, hsa-miR-25-3p, hsa-miR-3657, hsa-miR-3620-5p, hsa-miR-7162-3p, hsa-miR-33a-3p, hsa-miR-582-5p, hsa-miR-6736-5p, hsa-miR-454-5p, hsa-miR-30c-5p, hsa-miR-6805-5p, hsa-miR-498-5p, hsa-miR-1207-5p, hsa-miR-4731-3p, hsa-miR-6762-5p, hsa-miR-448, hsa-miR-5000-5p, hsa-miR-646, hsa-miR-5191, hsa-miR-4662a-5p, hsa-miR-550a-3p, hsa-miR-1178-3p, hsa-miR-3662, hsa-miR-6799-5p,
hsa-miR-371a-3p, hsa-miR-662, hsa-miR-545-5p, hsa-miR-4491, hsa-miR-6505-3p, hsa-miR-758-3p, hsa-miR-6841-5p, hsa-miR-10a-3p, hsa-miR-5579-5p, hsa-miR-6088, hsa-miR-496, hsa-miR-93-3p, hsa-let-7f-5p, hsa-miR-1915-3p, hsa-miR-30a-3p, hsa-miR-378j, hsa-miR-4691-5p, hsa-miR-5010-3p, hsa-miR-4739, hsa-miR-3156-3p, hsa-miR-7110-5p, hsa-miR-3187-5p, hsa-miR-20b-3p, hsa-miR-1256, hsa-miR-6794-5p,
hsa-miR-224-5p, hsa-miR-3154, hsa-miR-378a-5p, hsa-miR-215-5p, hsa-miR-449c-5p, hsa-miR-6826-3p, hsa-miR-548aa, hsa-miR-6511b-3p, hsa-miR-4642, hsa-miR-4326, hsa-miR-548ad-5p, hsa-miR-192-3p, hsa-miR-513c-5p, hsa-miR-5586-3p, hsa-miR-944, hsa-miR-4433a-3p, hsa-miR-627-3p, hsa-miR-6760-5p, hsa-miR-6871-5p, hsa-miR-892b, hsa-miR-938, hsa-miR-6853-5p, hsa-miR-3179, hsa-miR-329-3p, hsa-miR-4279,
hsa-miR-6081, hsa-miR-6874-5p, hsa-miR-628-3p, hsa-miR-216a-3p, hsa-miR-6796-5p, hsa-miR-552-5p, hsa-miR-30b-3p, hsa-miR-5190, hsa-miR-505-3p, hsa-miR-6715b-5p, hsa-miR-323b-3p, hsa-miR-626, hsa-miR-3126-3p, hsa-miR-4686, hsa-miR-4744, hsa-miR-410-5p, hsa-miR-6888-3p, hsa-miR-548aq-5p, hsa-miR-452-3p, hsa-miR-4267, hsa-miR-4521, hsa-miR-6767-3p, hsa-miR-5003-5p, hsa-miR-7158-3p, hsa-miR-4700-5p,
hsa-miR-6817-3p, hsa-miR-561-5p, hsa-miR-4793-3p, hsa-miR-4499, hsa-miR-4802-3p, hsa-miR-5583-5p, hsa-miR-148a-3p, hsa-miR-6806-5p, hsa-miR-6854-5p, hsa-miR-372-5p, hsa-miR-4699-3p, hsa-miR-4705, hsa-miR-1277-5p, hsa-miR-493-3p, hsa-miR-6747-3p, hsa-miR-4699-5p, hsa-miR-4254, hsa-miR-3129-3p, hsa-miR-325, hsa-miR-5186, hsa-miR-3150b-3p, hsa-miR-542-3p, hsa-miR-3609, hsa-miR-370-3p, hsa-miR-4445-5p,
hsa-miR-4803, hsa-miR-3908, hsa-miR-371b-5p, hsa-miR-3688-3p, hsa-miR-519a-3p, hsa-miR-3145-5p, hsa-miR-6866-5p, hsa-miR-204-5p, hsa-miR-541-5p, hsa-miR-4777-3p, hsa-miR-1228-3p, hsa-miR-3152-5p, hsa-miR-1306-5p, hsa-miR-200a-5p, hsa-miR-4667-5p, hsa-miR-590-5p, hsa-miR-6847-3p, hsa-miR-6880-5p, hsa-miR-503-5p, hsa-miR-623, hsa-miR-1243, hsa-miR-6855-3p, hsa-miR-655-3p, hsa-miR-6882-3p, hsa-let-7g-5p,
hsa-miR-5572, hsa-miR-1245b-3p, hsa-miR-6783-3p, hsa-miR-581, hsa-miR-145-3p, hsa-miR-3937, hsa-miR-548h-3p, hsa-miR-129-2-3p, hsa-miR-301b-5p, hsa-miR-193b-5p, hsa-miR-182-5p, hsa-miR-2114-5p, hsa-miR-4274, hsa-miR-4679, hsa-miR-1179, hsa-miR-4659a-3p, hsa-miR-6720-5p, hsa-miR-3189-3p, hsa-miR-7153-5p, hsa-miR-4301, hsa-miR-6859-3p, hsa-miR-922, hsa-miR-887-5p, hsa-miR-6877-3p, hsa-miR-149-5p,
hsa-miR-4670-3p, hsa-miR-6789-5p, hsa-miR-7160-5p, hsa-miR-4669, hsa-miR-6737-5p, hsa-miR-4423-3p, hsa-miR-302e, hsa-miR-640, hsa-miR-27a-3p, hsa-miR-492, hsa-miR-7111-3p, hsa-miR-4717-3p, hsa-miR-573, hsa-miR-216b-3p, hsa-miR-4286, hsa-miR-6072, hsa-miR-4458, hsa-miR-548t-3p, hsa-miR-323a-3p, hsa-miR-1301-3p, hsa-miR-2276-3p, hsa-miR-3143, hsa-miR-3117-5p, hsa-miR-548aw, hsa-miR-3159,
hsa-miR-28-5p, hsa-miR-1227-5p, hsa-miR-4776-3p, hsa-miR-296-3p, hsa-miR-2053, hsa-miR-5003-3p, hsa-miR-6744-5p, hsa-miR-576-3p, hsa-miR-6804-3p, hsa-miR-4772-3p, hsa-miR-6771-3p, hsa-miR-5690, hsa-miR-6836-5p, hsa-miR-30c-2-3p, hsa-miR-200b-3p, hsa-miR-548az-5p, hsa-miR-599, hsa-miR-6732-3p, hsa-miR-1976, hsa-miR-3666, hsa-miR-30e-5p, hsa-miR-197-5p, hsa-miR-711, hsa-miR-5695, hsa-miR-526b-5p
